Organism: Rattus norvegicus
Source: Reactome, Enrichment Map gene sets
Note: members projected from human orthologs

Genes (8):
Dtx1 Dtx2 Dtx4 Itch Rps27a Ubb Ubbl1 Ubc

Pathway: Activated NOTCH1 Transmits Signal to the Nucleus
Identifier: 10186089
